GO term: dephospho-CoA kinase activity
Species: Candidozyma auris
Database: Gene Ontology annotations
Description: Catalysis of the reaction: 3'-dephospho-CoA + ATP = ADP + CoA + 2 H+.
Identifier: GO:0004140
Parent terms: is a kinase activity; is a phosphotransferase activity, alcohol group as acceptor
Aspect: molecular function
Evidence codes: IEA electronic annotation

Genes annotated directly (2):
- B9J08_003764: enables, IEA
- CJI97_003836: enables, IEA
